glucokinase activity
Schizosaccharomyces pombe, Gene Ontology annotations

Catalysis of the reaction: ATP + D-glucose = ADP + D-glucose-6-phosphate.

Identifier: GO:0004340
Parent terms: is a hexokinase activity
Aspect: molecular function
Evidence codes: IBA biological aspect of ancestor; IDA direct assay; IEA electronic annotation

Genes annotated directly (2):
- hxk1 (hexokinase 1): enables, IDA PMID:8549830; IDA PMID:9790975; IBA; IEA
- hxk2 (hexokinase 2): enables, IDA PMID:8549830; IDA PMID:9790975; IBA; IEA
